# GO0014075 response to amine stimulus

Organism: Rattus norvegicus
Source: miEAA, miRWalk GO mature

microRNAs (1):
- rno-miR-132-3p
